regulation of heart contraction
Homo sapiens, Gene Ontology annotations

Any process that modulates the frequency, rate or extent of heart contraction. Heart contraction is the process in which the heart decreases in volume in a characteristic way to propel blood through the body.

Identifier: GO:0008016
Synonyms: regulation of cardiac contraction
Parent terms: is a regulation of blood circulation
Regulates: regulates heart contraction
Child terms with annotated genes: regulation of the force of heart contraction (18); regulation of heart rate (102); negative regulation of heart contraction (22); positive regulation of heart contraction (36); regulation of cardiac muscle contraction (86); cardiac conduction (65); regulation of cardiac conduction (29)
Aspect: biological process
Evidence codes: IBA biological aspect of ancestor; IC inferred by curator; IDA direct assay; IEA electronic annotation; IMP mutant phenotype; ISS sequence or structural similarity; NAS non-traceable author statement; TAS traceable author statement

Genes annotated directly (25):
- KCNQ1 (potassium voltage-gated channel subfamily Q member 1): involved in, IC PMID:8900283
- HSPB7 (heat shock protein family B (small) member 7): involved in, TAS PMID:10593960
- TPM1 (tropomyosin 1): involved in, TAS PMID:8205619
- KCNE5 (potassium voltage-gated channel subfamily E regulatory subunit 5): involved in, IMP PMID:18313602
- CYP2J2 (cytochrome P450 family 2 subfamily J member 2): involved in, TAS PMID:8631948
- S100A1 (S100 calcium binding protein A1): involved in, NAS PMID:12804600; IEA
- CAMK2D (calcium/calmodulin dependent protein kinase II delta): involved in, TAS PMID:17157285
- KCNIP1 (potassium voltage-gated channel interacting protein 1): involved in, NAS PMID:21349352
- TNNT2 (troponin T2, cardiac type): involved in, IMP PMID:15542288
- DMPK (DM1 protein kinase): involved in, IDA PMID:15598648; IBA; IEA
- CACNA1H (calcium voltage-gated channel subunit alpha1 H): involved in, TAS PMID:9670923
- CAV3 (caveolin 3): involved in, IMP PMID:17275750
- ATP1A2 (ATPase Na+/K+ transporting subunit alpha 2): involved in, IEA
- TMIGD3 (transmembrane and immunoglobulin domain containing 3): involved in, TAS PMID:9837869
- KCNIP2 (potassium voltage-gated channel interacting protein 2): involved in, TAS PMID:11287421; NAS PMID:11747815
- FXYD1 (FXYD domain containing ion transport regulator 1): involved in, TAS PMID:19683723
- ADORA3 (adenosine A3 receptor): involved in, TAS PMID:9837869
- CELF2 (CUGBP Elav-like family member 2): involved in, TAS PMID:9887331
- GLP1R (glucagon like peptide 1 receptor): involved in, IEA
- PLN (phospholamban): involved in, IMP (occurs in cardiac ventricle) PMID:16432188
- KCND3 (potassium voltage-gated channel subfamily D member 3): involved in, NAS PMID:21349352
- KCNJ12 (potassium inwardly rectifying channel subfamily J member 12): involved in, TAS PMID:7859381
- CHRM2 (cholinergic receptor muscarinic 2): involved in, TAS PMID:10544184; IEA
- DES (desmin): involved in, TAS PMID:9697706
- KCND2 (potassium voltage-gated channel subfamily D member 2): involved in, NAS PMID:11747815

Genes annotated directly: involved in, ISS (5):
- FOXN4 (forkhead box N4)
- MIR92A1 (microRNA 92a-1)
- MYH6 (myosin heavy chain 6)
- TBX2 (T-box transcription factor 2)
- TH (tyrosine hydroxylase)

Complexes and other annotated entities (2):
- Kv4.2-KChIP2 channel complex: involved in, NAS PMID:11747815
- Kv4.3-KChIP1 channel complex: involved in, NAS PMID:21349352

Further genes annotated to more specific terms (174):
ABCC9, ACE, ACE2, ADCY10, ADM, ADM2, ADM5, ADORA1, ADRA1A, ADRA1B, ADRB1, ADRB2, ADRB3, AGT, AGTR2, AKAP9, ANK2, APELA, APLN, ASPH, ATP1A1, ATP1A3, ATP1B1, ATP1B2, ATP2A1,
ATP2A2, ATP2A3, ATP2B1, ATP2B2, ATP2B3, ATP2B4, AVPR1A, BIN1, BMP10, CACNA1C, CACNA1D, CACNA1G, CACNA2D1, CACNB2, CALM1, CALM2, CALM3, CARTPT, CASQ2, CAV1, CHGA, CLIC2, CORIN, CSRP3, CTNNA3,
CXADR, DLG1, DMD, DRD2, DSC2, DSG2, DSP, EDN1, EDN2, EDN3, EDNRA, EDNRB, EHD3, FGF13, FKBP1A, FKBP1B, FKBP1C, GATA4, GCH1, GJA1, GJA5, GJC1, GJD3, GLRX3, GPD1L,
GRK2, GSK3A, GSTM2, GSTO1, HCN1, HCN3, HCN4, HRC, HSP90AA1, ISL1, JPH1, JPH2, JPH3, JPH4, JUP, KCNA5, KCNE1, KCNE2, KCNE3, KCNE4, KCNH2, KCNH6, KCNJ2, KCNJ3, KCNJ5,
KCNN2, MC3R, MIR1-1, MIR133A1, MIR19A, MIR200C, MIR208A, MIR26A1, MIR30E, MIR328, MIR448, MYBPC3, MYH7, MYH7B, MYL2, MYL3, MYL4, NKX2-5, NMU, NOS1, NOS1AP, NPFF, NPPA, OXT, P2RX4,
PDE4B, PDE4D, PIK3CG, PKP2, POPDC2, PRKACA, PTPN1, RANGRF, RGS2, RGS4, RNF207, RNLS, RYR2, SCN10A, SCN1B, SCN2B, SCN3B, SCN4B, SCN5A, SHOX2, SLC1A1, SLC4A3, SLC8A1, SLC8A2, SLC8A3,
SLC9A1, SMAD7, SNTA1, SPTBN4, SPX, SRC, SRI, STC1, SUMO1, TAC1, TACR3, TBX5, TGFB2, TMEM161B, TMEM65, TNF, TNNI3, TNNI3K, TRDN, TRPC1, TRPM4, UCN, YWHAE, ZC3H12A
